# Signaling events mediated by Stem cell factor receptor (c-Kit)

Organism: Homo sapiens
Source: Harmonizome dataset PID Pathways
Set type: pathway
Association: protein-pathway associations from curated pathways
Measurement: association by literature curation

Genes (52):
- FER (FER tyrosine kinase)
- PDPK1 (3-phosphoinositide dependent protein kinase 1)
- GRAP2 (GRB2 related adaptor protein 2)
- VAV1 (vav guanine nucleotide exchange factor 1)
- KIT (KIT proto-oncogene, receptor tyrosine kinase)
- MAPK3 (mitogen-activated protein kinase 3)
- MAP2K2 (mitogen-activated protein kinase kinase 2)
- DOK1 (docking protein 1)
- HRAS (HRas proto-oncogene, GTPase)
- PIK3CA (phosphatidylinositol-4,5-bisphosphate 3-kinase catalytic subunit alpha)
- RAF1 (Raf-1 proto-oncogene, serine/threonine kinase)
- GAB1 (GRB2 associated binding protein 1)
- SH2B2 (SH2B adaptor protein 2)
- GSK3B (glycogen synthase kinase 3 beta)
- SOCS1 (suppressor of cytokine signaling 1)
- STAT5A (signal transducer and activator of transcription 5A)
- SH2B3 (SH2B adaptor protein 3)
- PTPN11 (protein tyrosine phosphatase non-receptor type 11)
- MAP2K1 (mitogen-activated protein kinase kinase 1)
- BCL2 (BCL2 apoptosis regulator)
- EPO (erythropoietin)
- SNAI2 (snail family transcriptional repressor 2)
- PTEN (phosphatase and tensin homolog)
- STAT1 (signal transducer and activator of transcription 1)
- SOS1 (SOS Ras/Rac guanine nucleotide exchange factor 1)
- AKT1 (AKT serine/threonine kinase 1)
- RPS6KB1 (ribosomal protein S6 kinase B1)
- PTPRO (protein tyrosine phosphatase receptor type O)
- CBL (Cbl proto-oncogene)
- PTPN6 (protein tyrosine phosphatase non-receptor type 6)
- CRKL (CRK like proto-oncogene, adaptor protein)
- EPOR (erythropoietin receptor)
- SPRED2 (sprouty related EVH1 domain containing 2)
- KITLG (KIT ligand)
- BAD (BCL2 associated agonist of cell death)
- MAP4K1 (mitogen-activated protein kinase kinase kinase kinase 1)
- JAK2 (Janus kinase 2)
- SHC1 (SHC adaptor protein 1)
- PIK3C2B (phosphatidylinositol-4-phosphate 3-kinase catalytic subunit type 2 beta)
- MITF (melanocyte inducing transcription factor)
- TEC (tec protein tyrosine kinase)
- SPRED1 (sprouty related EVH1 domain containing 1)
- LYN (LYN proto-oncogene, Src family tyrosine kinase)
- STAT3 (signal transducer and activator of transcription 3)
- FOXO3 (forkhead box O3)
- GRB2 (growth factor receptor bound protein 2)
- MATK (megakaryocyte-associated tyrosine kinase)
- CREBBP (CREB binding lysine acetyltransferase)
- GRB10 (growth factor receptor bound protein 10)
- PIK3R1 (phosphoinositide-3-kinase regulatory subunit 1)
- MAPK8 (mitogen-activated protein kinase 8)
- STAP1 (signal transducing adaptor family member 1)

Link: http://public.ndexbio.org/#/network/c6b6861c-6195-11e5-8ac5-06603eb7f303
